# protocatechuate 3,4-dioxygenase activity

Organism: Aspergillus nidulans FGSC A4
Source: Gene Ontology annotations
Aspect: molecular function
Evidence codes: IEA electronic annotation

Catalysis of the reaction: 3,4-dihydroxybenzoate + O2 = 3-carboxy-cis,cis-muconate.

Genes annotated directly (1):
- ANIA_08566 (putative catechol dioxygenase): enables, IEA

Identifier: GO:0018578
Parent terms: is a oxidoreductase activity, acting on single donors with incorporation of molecular oxygen, incorporation of two atoms of oxygen
